Organism: Mus musculus
Source: Enrichr library Allen Brain Atlas
Set type: genes expressed above or below the brain average in a brain structure
Resource: http://www.brain-map.org/

Up-regulated or higher (301):
Mybpc2, Cyp39a1, Cwc25, Chad, Il6ra, Mycbpap, Cd79a, Timm50, Muc13, Cinp, Nr2e3, Dcxr, Hhat, Loxl3, Nup155, Fcrl5, ZNF658, Gpc4, Rnase4, Rnf170, Vwa1, Rpl12, Phospho2, Xpc, Pcbd1,
Gpn3, Mogat2, Tmem209, Tmem79, Avpr1a, Zfp618, Plcd1, P3h1, Pts, Crip3, Atg7, P2ry10, Chrm5, Cd300e, C2ORF47, Alpi, Cdk18, Plpp5, Aldh1l1, Cox16, Wif1, Fibp, Appbp2, Hoxd10, Eng,
Ydjc, Panx3, Cideb, Tmem38b, Cyp2e1, Il7r, Hck, Lsm2, Rps13, Sh3kbp1, Nr1h3, Serping1, Sncaip, Parvg, Pilra, Msrb2, Lrit1, Me2, Tmprss7, Smad2, Slc18a2, Pold2, Uck2, Dnajc24, Ccn4,
Cdk20, Gpr35, Smurf1, Spag11b, Adm, Mepce, Insl5, Il17rb, Hook3, Lgals3, Cwc15, Rgs1, Nutf2, Plscr1, Mettl21a, Mgp, UGT2B28, Hmgcs2, Slc17a2, Dapl1, Eml6, G3bp1, Mlana, Ido2, Aaas,
Cftr, Dcn, Bex4, Efcab5, Asb9, Ryr3, Fbxo43, Nfil3, Foxl1, Pctp, Igbp1, Sema4a, Wnt6, Ghrhr, C1ORF146, Prss50, Ythdf2, Tmprss11d, Tnk1, Odf4, Rsu1, Pdk4, Rbm11, Chrdl1, Arsk,
Ung, Frg1, Acrv1, Tmem53, Marco, Vkorc1, Pacrgl, Ripk3, Gsta3, Sds, Igf2, Tac2, Lars2, Smpd2, Slc16a10, Accs, Tac1, Enox2, Selp, Pitx2, Tmprss11a, Emp3, Cdh3, Hdc, Adamts1,
Rbmx2, SAA2-SAA4, Rab38, Crybg2, Pabpc4, Cpn1, Ggt1, Gpatch2, Lin9, Gpr62, Capn9, Dnase2a, Arl6, Igsf6, Chaf1a, Arg1, Usp1, Actl7b, Cd180, Alox15, Arpc1b, Arl10, Peli2, Pkp3, Pax9,
Cd320, Mapkap1, C1qtnf6, Wee2, Nkg7, Tnfrsf11b, Pdgfrb, Clrn3, Kif17, Rnase10, Alppl2, Adamts2, Dhrs7c, Serp1, Tgfbr1, Hpx, Nr4a2, Kif2c, Meox1, Dusp19, Cdc42ep5, Kin, Rhebl1, Art4, C4ORF33,
Fgf21, Twsg1, ZNF205, Rnf135, Ccl22, Crp, Sypl2, Bgn, Shq1, Isl2, Hemgn, Slc28a2, Adgrg6, Cpxm2, Bpifa3, Bcs1l, Tbrg4, H2az2, Plekhf2, Nup42, Kera, Fbxl4, Hoxa10, Rbm4, ZNF395,
Usp16, Fah, Ino80c, Wdr55, Ldoc1, Spata4, Ube2t, Ccnb1, Bet1, Slc25a24, Mpo, Itln1, Spon2, Hacl1, Mst1, Or6s1, Nhlh2, Fbxo32, Rccd1, Heatr6, Kif18b, Nkain4, Clcc1, Dnajc16, UGT1A4,
Tigd2, Hgd, Pigl, Dennd10, Scara5, C6ORF211, Lrch1, Slc5a11, Egf, C1galt1, Adcyap1, Htr6, Cxcl13, Slc5a2, Cd74, Dcdc2a, F3, Alkbh3, Grin2d, C17ORF104, Tmc6, Foxa1, Emg1, Tmem168, Aqp7,
Rcan1, C2ORF49, C21ORF62, Asb4, Vwa5a, C19ORF47, Adrb2, Lair1, ZNF275, Col9a1, Fbln1, Daxx, Bsx, Slc6a3, Lmbr1l, Krcc1, Nmrk1, Nyx, Cmklr2, LOC81691, Akr1b10, Cldn12, Nupr1, Usp50, Arhgap6,
Mylk

Down-regulated or lower (300):
Ift88 Sgsh Pdpk1 Lrriq1 Mrpl34 Gpr135 Susd2 Pcdhb6 Prkag1 Psmb2 Naa30 Cimap1a Scfd1 Zdhhc21 Slc15a5 Trmt61a Abcc5 Sec24d Laptm4b Krt79 Ndufb6 Prrg2 Mmp24 Wdr7 Farp1
Lmnb1 Sgcd Mdfic Kctd17 Trappc8 Cenpp Lmtk2 Pds5a Hgs Ppargc1b Prkd1 L3mbtl3 Plekhg6 Mrpl54 Camta2 Cep295 Klhdc1 Jagn1 Cklf Ncapd3 Plpbp Srsf4 C16ORF59 Arid5a C3ORF18
Ppil1 Stard3 Mgat5 Pigb Ctnna2 Sox9 Klhl4 Mtdh Pdcd6 Trim11 Zfp385b Fbxl15 Zbtb17 Cfap100 Tnrc18 Rnf20 Pcdha12 Ttll4 fh Gins2 Nup85 Dstyk Sema5b Tsen54 Hdx
Mtg1 Sin3a PTPN20B H2aj Scnn1a Fbxw7 Zfp804a Msh6 Crygn Acox3 C9ORF9 Fpgt Park7 Psmd12 Lrrc36 Glcci1 Stk10 Mid1ip1 Gpbar1 C16ORF46 Plpp7 Foxi3 Crebbp KIAA1549L Pter
Dync2i1 Ska1 Mbip Rmi1 Nkap Fut9 Krt12 Unc50 C3ORF20 Or4d5 LOC100652824 Atg12 Cct3 Dixdc1 Slc45a4 Ier5l Zfp367 Polh Scyl3 Fam91a1 Slc5a1 Bag5 Ndufb11 Kdm4d Eif5b
Vps13a Itpr2 Trpv2 Tpcn1 Chst2 Kcnab1 Hps1 Raver1 Ormdl2 Chm Robo3 Abcg1 Nup188 Rbm3 C19ORF18 Csnk1g1 Fktn Rpf1 Ybx2 Emp2 Ubxn4 Csad Plaa Kcnk18 Nptx1
Tmed5 Tyw1 KIAA1377 Supv3l1 Sgcb Wwp1 Trim37 Dph1 Barx1 Nit1 Snrnp48 Abraxas1 Cdk6 Klf13 Tmem98 Ddx49 Ticam2 Fem1c Adrm1 Mtpap Pigx Scube2 Gigyf2 Bcor Ift46
Ankrd12 Cdkn2a Gab3 Olfm4 C9ORF117 Spsb2 C12ORF65 Cbl Pgp Trpa1 Kcnk9 Rbp2 Syvn1 Stac Tbx4 Nell1 Ccdc92 Star Tspyl5 Hars1 Mafb Rtp1 Gdap2 Dpf3 Mecr
Coq3 Rp2 Plekhg4 Tent4a Tmem129 E2f2 Ppp5c Jmjd1c Il5 Lrrn4 Ccdc91 Tmem41a Btbd2 Far2 Foxa3 Gpatch1 Cnfn Phospho1 Ubox5 Rnf7 Gpkow CTRB2 Cfap53 Ahcyl1 Marchf9
Mettl1 Khnyn Pnpla5 Ptrh1 Plbd2 Cul9 Meis2 Upk1a Mrps24 Trp73 Scrn3 Tktl1 Clcnka Adcy1 Arid5b Galr3 Mstn Map2k7 Abtb1 Zfp800 Ankrd17 Hkdc1 Jmjd6 Ipo8 Mphosph10
Neb Tdp2 Isg20l2 Kif1c Pkp2 Ufd1 Fxyd3 Sctr ZNF471 Ccdc87 Oprd1 Pdcd5 Spag4 Virma Eef1akmt2 Spred2 Por Cct5 Ythdc1 Zdhhc3 Abhd6 Zp3 Dpp8 Syde2 Ndufa8
Rnaseh1 Skp2 Topors Akap8 Pacsin3 Gfod1 Pdcd2l Dock3 Med20 Ldaf1 Srsf11 Hoxc12 Rint1 Brsk2 Twist1 Acadvl Kif11 Gsc Mip Upk3a Oaz3 Vrk1 Prrt3 Ncbp1 Noct

Set: lateral periretromammillary nucleus
